# Ambiguous Genitalia

Organism: Homo sapiens
Source: Harmonizome dataset DisGeNET Gene-Disease Associations
Set type: disease
Association: gene-disease associations curated from genetic association studies
Measurement: genetic association by data aggregation from genome-wide association and other genetic association studies

A genital phenotype that is not clearly assignable to a single gender. Ambiguous genitalia can be evaluated using the Prader scale: Prader 0: Normal female external genitalia. Prader 1: Female external genitalia with clitoromegaly. Prader 2: Clitoromegaly with partial labial fusion forming a funnel-shaped urogenital sinus. Prader 3: Increased phallic enlargement. Complete labioscrotal fusion forming a urogenital sinus with a single opening. Prader 4: Complete scrotal fusion with urogenital opening at the base or on the shaft of the phallus. Prader 5: Normal male external genitalia. The diagnosis of ambiguous genitalia is made for Prader 1-4. (Human Phenotype Ontology, HP_0000062)

Genes (109):
- PRSS21 (serine protease 21)
- FGF8 (fibroblast growth factor 8)
- FRAS1 (Fraser extracellular matrix complex subunit 1)
- SHBG (sex hormone binding globulin)
- DYNC2I2 (dynein 2 intermediate chain 2)
- TXNDC15 (thioredoxin domain containing 15)
- PHGDH (phosphoglycerate dehydrogenase)
- DLL1 (delta like canonical Notch ligand 1)
- VAMP7 (vesicle associated membrane protein 7)
- AKR1C3 (aldo-keto reductase family 1 member C3)
- DISP1 (dispatched RND transporter family member 1)
- HSD3B1 (hydroxy-delta-5-steroid dehydrogenase, 3 beta- and steroid delta-isomerase 1)
- DMRT3 (doublesex and mab-3 related transcription factor 3)
- HCCS (holocytochrome c synthase)
- DYNC2I1 (dynein 2 intermediate chain 1)
- CEP120 (centrosomal protein 120)
- GATA4 (GATA binding protein 4)
- PAX6 (paired box 6)
- HSD17B13 (hydroxysteroid 17-beta dehydrogenase 13)
- HSD17B7 (hydroxysteroid 17-beta dehydrogenase 7)
- FZD2 (frizzled class receptor 2)
- GRIP1 (glutamate receptor interacting protein 1)
- LHCGR (luteinizing hormone/choriogonadotropin receptor)
- AKR1C1 (aldo-keto reductase family 1 member C1)
- SHH (sonic hedgehog signaling molecule)
- EFNB2 (ephrin B2)
- NR0B1 (nuclear receptor subfamily 0 group B member 1)
- GLI2 (GLI family zinc finger 2)
- MYRF (myelin regulatory factor)
- PGD (phosphogluconate dehydrogenase)
- FREM2 (FRAS1 related extracellular matrix 2)
- GLI3 (GLI family zinc finger 3)
- WT1 (WT1 transcription factor)
- BDNF (brain derived neurotrophic factor)
- SRY (sex determining region Y)
- SOX3 (SRY-box transcription factor 3)
- BUB1B (BUB1 mitotic checkpoint serine/threonine kinase B)
- FOXH1 (forkhead box H1)
- NEK1 (NIMA related kinase 1)
- VANGL1 (VANGL planar cell polarity protein 1)
- GAS1 (growth arrest specific 1)
- NR3C1 (nuclear receptor subfamily 3 group C member 1)
- NODAL (nodal growth differentiation factor)
- ADAR (adenosine deaminase RNA specific)
- DHRS11 (dehydrogenase/reductase 11)
- HSD17B3 (hydroxysteroid 17-beta dehydrogenase 3)
- COX7B (cytochrome c oxidase subunit 7B)
- CEP57 (centrosomal protein 57)
- TRAIP (TRAF interacting protein)
- STAR (steroidogenic acute regulatory protein)
- CYP21A2 (cytochrome P450 family 21 subfamily A member 2)
- BUB3 (BUB3 mitotic checkpoint protein)
- RTL4 (retrotransposon Gag like 4)
- FUZ (fuzzy planar cell polarity protein)
- DHCR24 (24-dehydrocholesterol reductase)
- ARX (aristaless related homeobox)
- SUFU (SUFU negative regulator of hedgehog signaling)
- PTCH1 (patched 1)
- CHD4 (chromodomain helicase DNA binding protein 4)
- BUB1 (BUB1 mitotic checkpoint serine/threonine kinase)
- NR5A1 (nuclear receptor subfamily 5 group A member 1)
- IFT81 (intraflagellar transport 81)
- POR (cytochrome p450 oxidoreductase)
- CDON (cell adhesion associated, oncogene regulated)
- ATRX (ATRX chromatin remodeler)
- AR (androgen receptor)
- TOE1 (target of EGR1, exonuclease)
- DHCR7 (7-dehydrocholesterol reductase)
- TSPYL1 (TSPY like 1)
- ZFY (zinc finger protein Y-linked)
- MAP3K1 (mitogen-activated protein kinase kinase kinase 1)
- SIX3 (SIX homeobox 3)
- ZFPM2 (zinc finger protein, FOG family member 2)
- HSD3B2 (hydroxy-delta-5-steroid dehydrogenase, 3 beta- and steroid delta-isomerase 2)
- SRD5A2 (steroid 5 alpha-reductase 2)
- CYB5A (cytochrome b5 type A)
- DYNC2H1 (dynein cytoplasmic 2 heavy chain 1)
- NDUFB11 (NADH:ubiquinone oxidoreductase subunit B11)
- CYP11B1 (cytochrome P450 family 11 subfamily B member 1)
- FGFR2 (fibroblast growth factor receptor 2)
- TGIF1 (TGFB induced factor homeobox 1)
- TRIP13 (thyroid hormone receptor interactor 13)
- CRIPTO (cripto, EGF-CFC family member)
- CYP2B6 (cytochrome P450 family 2 subfamily B member 6)
- RIPK4 (receptor interacting serine/threonine kinase 4)
- ZIC2 (Zic family zinc finger 2)
- POMC (proopiomelanocortin)
- IFT80 (intraflagellar transport 80)
- IRF6 (interferon regulatory factor 6)
- WWOX (WW domain containing oxidoreductase)
- CYP19A1 (cytochrome P450 family 19 subfamily A member 1)
- TWIST2 (twist family bHLH transcription factor 2)
- WNT4 (Wnt family member 4)
- CILK1 (ciliogenesis associated kinase 1)
- AKR1C4 (aldo-keto reductase family 1 member C4)
- RTL3 (retrotransposon Gag like 3)
- PBX1 (PBX homeobox 1)
- WDR35 (WD repeat domain 35)
- PSAT1 (phosphoserine aminotransferase 1)
- CTU2 (cytosolic thiouridylase subunit 2)
- AMH (anti-Mullerian hormone)
- B9D1 (B9 domain containing 1)
- CYP17A1 (cytochrome P450 family 17 subfamily A member 1)
- DECR1 (2,4-dienoyl-CoA reductase 1)
- FGFR1 (fibroblast growth factor receptor 1)
- SOX9 (SRY-box transcription factor 9)
- AKR1C2 (aldo-keto reductase family 1 member C2)
- TBC1D24 (TBC1 domain family member 24)
- HOXD13 (homeobox D13)

Link: https://www.disgenet.org/browser/0/1/0/C0266362
